xylulose metabolic process
Escherichia coli K-12, Gene Ontology annotations

The chemical reactions and pathways involving xylulose, the ketopentose threo-2-pentulose.

Identifier: GO:0005997
Synonyms: xylulose metabolism
Parent terms: is a pentose metabolic process
Child terms with annotated genes: xylulose catabolic process (1)
Aspect: biological process
Evidence codes: IEA electronic annotation

Genes annotated directly (1):
- xylB (xylulokinase): involved in, IEA
